Cancer cell:Undefined
Homo sapiens, Enrichr library CellMarker Augmented 2021

Set type: marker genes of a cell type
Resource: http://biocc.hrbmu.edu.cn/CellMarker/

Genes (9):
- ALDH1A1 (aldehyde dehydrogenase 1 family member A1)
- EPCAM (epithelial cell adhesion molecule)
- GFAP (glial fibrillary acidic protein)
- GLUL (glutamate-ammonia ligase)
- MS4A1 (membrane spanning 4-domains A1)
- NCAM1 (neural cell adhesion molecule 1)
- SDC1 (syndecan 1)
- TNFRSF10A (TNF receptor superfamily member 10a)
- VIM (vimentin)
